Relations of Homo sapiens SPTLC3 in MSigDB transcription factor motif sets, through Pathway Commons

SPTLC3 has its expression controlled by LEF1.